squamous epithelium
Homo sapiens, Harmonizome dataset TISSUES Curated Tissue Protein Expression Evidence Scores

Epithelium composed of flattened platelike cells. (BRENDA Tissue and Enzyme Source Ontology, BTO_0002072)

Set type: tissue
Association: protein-tissue associations by integrating evidence from manual literature curation
Measurement: association by literature curation

Genes (27):
- AKTIP (AKT interacting protein)
- ANLN (anillin, actin binding protein)
- BAG1 (BAG cochaperone 1)
- CDH26 (cadherin 26)
- CHMP4A (charged multivesicular body protein 4A)
- DCUN1D1 (defective in cullin neddylation 1 domain containing 1)
- DGAT2L6 (diacylglycerol O-acyltransferase 2 like 6)
- FADS2 (fatty acid desaturase 2)
- FGFR3 (fibroblast growth factor receptor 3)
- FUT3 (fucosyltransferase 3 (Lewis blood group))
- FUT6 (fucosyltransferase 6)
- HLA-DQB2 (major histocompatibility complex, class II, DQ beta 2)
- KRT7 (keratin 7)
- LHFPL6 (LHFPL tetraspan subfamily member 6)
- LSP1 (lymphocyte specific protein 1)
- MFAP2 (microfibril associated protein 2)
- MFGE8 (milk fat globule EGF and factor V/VIII domain containing)
- MPPE1 (metallophosphoesterase 1)
- MPZL2 (myelin protein zero like 2)
- MYCT1 (MYC target 1)
- PDHA1 (pyruvate dehydrogenase E1 subunit alpha 1)
- SERPINB3 (serpin family B member 3)
- SH2D2A (SH2 domain containing 2A)
- SNAI2 (snail family transcriptional repressor 2)
- SUPT4H1 (SPT4 homolog, DSIF elongation factor subunit)
- TAF1 (TATA-box binding protein associated factor 1)
- TYMP (thymidine phosphorylase)
